BL441 (CREBBP)
Homo sapiens, Harmonizome dataset NURSA Protein Complexes

Set type: protein complex
Association: protein-protein complex associations by identification of protein in complex recovered using IP-MS
Measurement: protein complex by immuno-precipitation followed by mass spectrometry

Genes (158):
FLG2, HSP90B1, GCFC2, HSPA9, EPRS1, TUBA1C, TUBB4B, HSPA8, RPL31, PUF60, BTBD16, RPS7, API5, SNRPD3, DSG1, ILF2, JUP, UBA52, PLOD3, TIA1, C4B, ACTC1, LMNA, HDAC1, RRM2,
DNM2, RFC2, HRNR, SND1, FHL3, RPL10A, CKAP5, GTF2I, WRNIP1, CAMK2B, DNM1L, DCD, DNAH2, MSH6, MYO9A, VIM, GATAD2B, FNBP4, DNAJC10, TUBG2, DDR2, RUVBL1, ZNF662, EEF1A1, RBBP7,
COPZ1, UBQLN1, TUBB6, HSPA1B, TRIM21, TOP1, COPG1, TUBA3E, ZC3H18, PARP1, AHSA1, MARS1, U2AF1, RPL7, RAN, CITED2, TUBB2A, GCN1, UBE2M, DSP, MATR3, GTF2IRD2B, CCT6A, TUBGCP3, SMC2,
CCT7, BRSK1, CAPRIN1, U2AF2, ACTG1, EXOSC9, CREBBP, S100A9, RPLP2, CSE1L, PCBP1, HSPA1L, SF3B3, SEPTIN2, DDX21, NIBAN2, HSPA2, CEMIP2, TARDBP, RFC4, ACTB, MSH2, PCBP2, RIF1, HSP90AB1,
DDX19A, DAB2, H2AC8, TRIM28, TOP2B, CCT4, TENM1, NPM1, EIF2B4, CROCC, FAM161A, B3GLCT, EIF4A3, TUBA4A, RUVBL2, HNRNPU, TRIP13, MLH1, CCT3, MED15, BTN3A3, HSPA6, RPLP0, RCOR1, NDRG1,
EEF1A2, TRIM11, ZNF667, HSPD1, HNRNPF, IQGAP1, HNRNPK, TUBB, RPLP1, TBC1D20, ALYREF, CDK14, EP300, C4A, SEPTIN9, SPTAN1, PTBP1, RPS8, HSP90AA1, HSPA5, TUBA1B, TOP2A, RAB33B, RPS27A, SYT15,
GTF3C4, GAPDH, NUMA1, DDX39A, TXN, CNOT9, EIF4A2, PLCB1
